negative regulation of forebrain neuron differentiation
Homo sapiens, Gene Ontology annotations

Any process that stops, prevents or reduces the frequency, rate or extent of forebrain neuron differentiation.

Identifier: GO:2000978
Parent terms: is a negative regulation of neuron differentiation; is a regulation of forebrain neuron differentiation
Regulates: negatively regulates forebrain neuron differentiation
Aspect: biological process
Evidence codes: IDA direct assay; IEA electronic annotation; ISS sequence or structural similarity

Genes annotated directly (2):
- B2M (beta-2-microglobulin): involved in, IDA (occurs in hippocampal neuron) PMID:26147761; IEA
- HES1 (hes family bHLH transcription factor 1): involved in, ISS; IEA
